Organism: Canis lupus familiaris
Source: Gene Ontology annotations
Aspect: biological process
Evidence codes: IEA electronic annotation

Genes annotated directly (2):
- RC3H1 (ring finger and CCCH-type domains 1): involved in, IEA
- RC3H2 (ring finger and CCCH-type domains 2): involved in, IEA

Further genes annotated to more specific terms (46):
ATOH8, BMP4, BMPR1A, EGFR, EGR1, ESR1, FOS, FOSL1, FOXO3, GATA2, GATA3, GATA4, GNL3, HDAC4, HIF1A, HRAS, IL6, JUN, MRTFB, MYOCD, NCOR1, NCOR2, NFATC3, NFATC4, NFIB,
NGFR, NOTCH2, NOTCH3, NR3C1, PNPT1, QKI, RARA, RELA, SMAD4, SMAD6, SPI1, SRF, STAT3, TENT2, TERT, TGFB1, TGFB2, TWIST1, WT1, YY1, ZSWIM8

GO term: regulation of miRNA metabolic process
Any process that modulates the frequency, rate or extent of miRNA metabolic process.
Identifier: GO:2000628
Synonyms: regulation of microRNA metabolic process
Parent terms: is a regulation of RNA metabolic process
Regulates: regulates miRNA metabolic process
Child terms with annotated genes: regulation of miRNA transcription (41); regulation of miRNA catabolic process (4); negative regulation of miRNA metabolic process (17); positive regulation of miRNA metabolic process (34)
